Organism: Homo sapiens
Source: ChEA3 tissue library, colon
Content: genes co-expressed with the factor in samples of this tissue

Co-expressed genes (300):
HOXB6, DDR1, HOXB3, HOXB5, MARCKSL1, DTX4, ZNF768, ERBB2, AUTS2, RABL6, ARHGEF16, RPL10, GPT2, SPINT1, RPL36A, FGFR3, REPIN1, EEF1G, RPL39, HOXB8, CNTFR, CENPV, RPL18, IVD, RPL24,
RPL29, TMEM129, GOLGA2P7, RPL14, ECHS1, ADAP1, CTBP2, PPP1R26, VANGL2, PLXNB1, CEP170B, PDXK, ZNF703, GLB1L2, KLHDC8A, IL20RA, IRX3, ZDHHC3, ST14, CELSR2, RAB40C, SLC32A1, HOXA10, NKAIN1, SOX3,
CACNG7, SCRT1, SCRT2, GTPBP6, ADCY6, HES5, PHF21B, NAXD, RPS24, UNCX, SLIT1, SLC27A2, TRAPPC13P1, DLG3, RHBDL3, CAMSAP3, RPS6, CELF3, QARS, RP11-216N14.5, LRRC4B, AXIN1, NECTIN1, IGBP1, IL17RB,
IGLON5, FOXA1, PAX7, PAX3, RAB25, GDF3, FNDC5, RPS17, SEMA5B, CRB2, HOXA5, BSPRY, IRX1, EFNB1, MMP15, DCX, PLPPR3, PTF1A, GSX2, ENTREP2, LSM14B, ADCK2, RCOR2, RAC1, EPHB2,
PFKL, TUBB2B, IHH, RP11-371A22.1, FAM181A, PRKCZ, TSPAN15, MEGF10, ABHD12, HINT1, LGALS3BP, AKR7A2, CDK16, RIMS3, GDAP1L1, BTBD17, FAM131B, RPL31, WNT7B, ARHGAP33, FGFBP3, GPR50, SCUBE2, MGAT4B, LBX1,
BTBD6, RPS15A, NACA, MAGEL2, ZBTB12, SEPTIN3, VPS4A, MCCC2, ETFA, ZIC3, ZNF664, RPL27, GPC2, MDH2, RPL11, MAPK13, IGFBPL1, TYSND1, ESRRA, RALY, NEUROD4, UQCRC2, CTBP1, PIGQ, RPL7A,
PACS2, CD9, RASSF7, NEUROG2, STMN4, HADH, AC112229.1, RPL13A, NHSL3, BTBD2, NHLH1, ZIC4, TTYH1, IRX5, CAMKV, NKAIN4, PXMP2, RPS3A, FOXQ1, SEPTIN8, CLSTN1, ZNF511-PRAP1, PLEKHA6, ADGRA1, SMIM45,
SLC25A6, TH, HDAC6, TKTL1, SOX1, SPINT2, CDCA7, ELAVL3, NAA40, SLC25A1, STARD10, VARS2, C2CD5, LLGL2, PTPRF, RETREG2, AKAP1, RPS10, GHITM, NR2F6, PAQR5, RAB15, RBM10, CAPN15, APC2,
TOX3, EEF2, HIRA, PIK3C2B, RPS8, KAT2A, HMGN2, EIF3L, PSAT1P1, ESRP2, PGRMC1, SLC6A5, RPS11, HIGD2A, HOXC10, NSG2, SPSB4, TUBA1A, RPS25, GID8, PRDX2, RPS23, ALDH5A1, ROBO3, CSPG5,
TMEM151B, RPL41, AXIN2, RPL12, MAST2, SHROOM1, SSU72, PREP, CCDC85C, TPRN, LCMT1, FAM219B, PAX6, AIFM1, AP1S1, P2RX3, MEX3A, VIPR1, IGDCC3, PPP2R1A, ACTL6B, CNTN2, USH1C, LRP5, NCAN,
STMN2, RPS18, OR7E91P, ASB12, CRMP1, SPTBN2, PLEKHH1, DPYSL4, HCN3, GPI, ZDHHC7, AGRN, CRYGEP, RPL10A, PDZD4, CENPVL1, RP11-141O19.1, RPS14, EEF1B2, SEPHS1, PGAP3, DPYSL5, EPHB3, GDI2, ASAP3,
CBLN1, COX19, CRYGC, GNG3, ATXN7L3B, RP11-834C11.12, ABR, GPR173, RPS4X, RPS9, NEUROG1, HOOK2, RPL6, HOXB7, RPL5, RPL22, EHMT2, MATCAP1, URGCP, TMEM62, DHX32, AC104534.3, RPL35A, BDH1, FBLL1

Transcription factor: HOXB9 (homeobox B9)
